Organism: Homo sapiens
Source: Enrichr library CellMarker Augmented 2021
Set type: marker genes of a cell type
Resource: http://biocc.hrbmu.edu.cn/CellMarker/

Genes (54):
- PTAFR (platelet activating factor receptor)
- CD36 (CD36 molecule (CD36 blood group))
- IL1B (interleukin 1 beta)
- HBEGF (heparin binding EGF like growth factor)
- F13A1 (coagulation factor XIII A chain)
- S100A8 (S100 calcium binding protein A8)
- AOAH (acyloxyacyl hydrolase)
- RETN (resistin)
- NOD2 (nucleotide binding oligomerization domain containing 2)
- LMNA (lamin A/C)
- PID1 (phosphotyrosine interaction domain containing 1)
- STING1 (stimulator of interferon response cGAMP interactor 1)
- ASGR1 (asialoglycoprotein receptor 1)
- FCN1 (ficolin 1)
- HNMT (histamine N-methyltransferase)
- CD163 (CD163 molecule)
- FCER1A (Fc epsilon receptor Ia)
- NFE2 (nuclear factor, erythroid 2)
- MPP7 (MAGUK p55 scaffold protein 7)
- MNDA (myeloid cell nuclear differentiation antigen)
- CES1 (carboxylesterase 1)
- CSF3R (colony stimulating factor 3 receptor)
- VCAN (versican)
- FPR1 (formyl peptide receptor 1)
- BST1 (bone marrow stromal cell antigen 1)
- SLC2A3 (solute carrier family 2 member 3)
- IL27RA (interleukin 27 receptor subunit alpha)
- NR4A2 (nuclear receptor subfamily 4 group A member 2)
- ITGA5 (integrin subunit alpha 5)
- ADAM15 (ADAM metallopeptidase domain 15)
- RAB27A (RAB27A, member RAS oncogene family)
- RAB3D (RAB3D, member RAS oncogene family)
- LYZ (lysozyme)
- IL13RA1 (interleukin 13 receptor subunit alpha 1)
- RNASE2 (ribonuclease A family member 2)
- NAIP (NLR family apoptosis inhibitory protein)
- LAT2 (linker for activation of T cells family member 2)
- CD14 (CD14 molecule)
- MGST1 (microsomal glutathione S-transferase 1)
- NLRP3 (NLR family pyrin domain containing 3)
- TREM1 (triggering receptor expressed on myeloid cells 1)
- ANXA1 (annexin A1)
- CSTA (cystatin A)
- PLBD1 (phospholipase B domain containing 1)
- NLRP12 (NLR family pyrin domain containing 12)
- S100A12 (S100 calcium binding protein A12)
- CREB5 (cAMP responsive element binding protein 5)
- CD1D (CD1d molecule)
- CLEC10A (C-type lectin domain containing 10A)
- MTMR11 (myotubularin related protein 11)
- EREG (epiregulin)
- IL1RN (interleukin 1 receptor antagonist)
- MICAL2 (microtubule associated monooxygenase, calponin and LIM domain containing 2)
- S100A9 (S100 calcium binding protein A9)

Gene set: CD1C+ B Dendritic cell:Blood
